Organism: Mus musculus
Source: DoRothEA
Confidence scale: A (highest, curated) to E (lowest, predicted from motifs or co-expression)

Confidence A, negative mode of regulation (4):
- Abcg5 (ATP binding cassette subfamily G member 5)
- Abcg8 (ATP binding cassette subfamily G member 8)
- Cyp7a1 (cytochrome P450, family 7, subfamily a, polypeptide 1)
- Gfer (growth factor, augmenter of liver regeneration)

Confidence A, positive mode of regulation (89):
- Abcc2 (ATP-binding cassette, sub-family C member 2)
- Abcc6 (ATP-binding cassette, sub-family C member 6)
- Acat2 (acetyl-Coenzyme A acetyltransferase 2)
- Acat3 (acetyl-Coenzyme A acetyltransferase 3)
- Acot13 (acyl-CoA thioesterase 13)
- Adamts1 (ADAM metallopeptidase with thrombospondin type 1 motif 1)
- Afp (alpha fetoprotein)
- Aldh6a1 (aldehyde dehydrogenase family 6, subfamily A1)
- Aldob (aldolase B, fructose-bisphosphate)
- Ank3 (ankyrin 3, epithelial)
- Apoa1 (apolipoprotein A-I)
- Apoa2 (apolipoprotein A-II)
- Apoa4 (apolipoprotein A-IV)
- Apob (apolipoprotein B)
- Apoc3 (apolipoprotein C-III)
- Bphl (biphenyl hydrolase like)
- C1qtnf5 (C1q and tumor necrosis factor related protein 5)
- C3 (complement component 3)
- Cdkn1a (cyclin dependent kinase inhibitor 1A)
- Cebpa (CCAAT/enhancer binding protein alpha)
- Cldn4 (claudin 4)
- Cyp26a1 (cytochrome P450, family 26, subfamily a, polypeptide 1)
- Cyp27a1 (cytochrome P450, family 27, subfamily a, polypeptide 1)
- Cyp8b1 (cytochrome P450, family 8, subfamily b, polypeptide 1)
- Dsc2 (desmocollin 2)
- Ear1 (eosinophil-associated, ribonuclease A family, member 1)
- Ear10 (eosinophil-associated, ribonuclease A family, member 10)
- Ear14 (eosinophil-associated, ribonuclease A family, member 14)
- Ear2 (eosinophil-associated, ribonuclease A family, member 2)
- Ear6 (eosinophil-associated, ribonuclease A family, member 6)
- Efhd1 (EF hand domain containing 1)
- Ephx1 (epoxide hydrolase 1, microsomal)
- Ephx2 (epoxide hydrolase 2, cytoplasmic)
- Epo (erythropoietin)
- Eps15l1 (EGFR pathway substrate 15-like 1)
- F10 (coagulation factor X)
- F2 (coagulation factor II)
- Fabp2 (fatty acid binding protein 2, intestinal)
- G6pc1 (glucose-6-phosphatase catalytic subunit 1)
- G6pc3 (glucose 6 phosphatase, catalytic, 3)
- Ghr (growth hormone receptor)
- Gpr39 (G protein-coupled receptor 39)
- Gucy2c (guanylate cyclase 2c)
- Hnf1a (HNF1 homeobox A)
- Ldlr (low density lipoprotein receptor)
- Lipc (lipase C, hepatic type)
- Mme (membrane metallo endopeptidase)
- Myc (Myc proto-oncogene, bHLH transcription factor)
- Nell2 (NEL-like 2)
- Npc1l1 (NPC1 like intracellular cholesterol transporter 1)
- Nr1i2 (nuclear receptor subfamily 1, group I, member 2)
- Pck1 (phosphoenolpyruvate carboxykinase 1, cytosolic)
- Pck2 (phosphoenolpyruvate carboxykinase 2 (mitochondrial))
- Pcsk9 (proprotein convertase subtilisin/kexin type 9)
- Pklr (pyruvate kinase liver and red blood cell)
- Ppara (peroxisome proliferator activated receptor alpha)
- Pros1 (protein S (alpha))
- Proz (protein Z, vitamin K-dependent plasma glycoprotein)
- Prpf3 (pre-mRNA processing factor 3)
- Rnase2a (ribonuclease, RNase A family, 2A (liver, eosinophil-derived neurotoxin))
- Rnase2b (ribonuclease, RNase A family, 2B (liver, eosinophil-derived neurotoxin))
- Selenop (selenoprotein P)
- Serpina1a (serine (or cysteine) peptidase inhibitor, clade A, member 1A)
- Serpina1b (serine (or cysteine) preptidase inhibitor, clade A, member 1B)
- Serpina1c (serine (or cysteine) peptidase inhibitor, clade A, member 1C)
- Serpina1d (serine (or cysteine) peptidase inhibitor, clade A, member 1D)
- Serpina1e (serine (or cysteine) peptidase inhibitor, clade A, member 1E)
- Serpinc1 (serine (or cysteine) peptidase inhibitor, clade C (antithrombin), member 1)
- Shbg (sex hormone binding globulin)
- Slc22a6 (solute carrier family 22 (organic anion transporter), member 6)
- Slc26a3 (solute carrier family 26, member 3)
- Slc2a2 (solute carrier family 2 (facilitated glucose transporter), member 2)
- Soat2 (sterol O-acyltransferase 2)
- Sult2a1 (sulfotransferase family 2A, dehydroepiandrosterone (DHEA)-preferring, member 1)
- Sult2a2 (sulfotransferase family 2A, dehydroepiandrosterone (DHEA)-preferring, member 2)
- Sult2a3 (sulfotransferase family 2A, dehydroepiandrosterone (DHEA)-preferring, member 3)
- Sult2a4 (sulfotransferase family 2A, dehydroepiandrosterone (DHEA)-preferring, member 4)
- Sult2a5 (sulfotransferase family 2A, dehydroepiandrosterone (DHEA)-preferring, member 5)
- Sult2a6 (sulfotransferase family 2A, dehydroepiandrosterone (DHEA)-preferring, member 6)
- Sult2a7 (sulfotransferase family 2A, dehydroepiandrosterone (DHEA)-preferring, member 7)
- Sult2a8 (sulfotransferase family 2A, dehydroepiandrosterone (DHEA)-preferring, member 8)
- Tasp1 (taspase, threonine aspartase 1)
- Tbp (TATA box binding protein)
- Tcf7l2 (transcription factor 7 like 2, T cell specific, HMG box)
- Tgfa (transforming growth factor alpha)
- Ugt1a6a (UDP glucuronosyltransferase 1 family, polypeptide A6A)
- Ugt1a6b (UDP glucuronosyltransferase 1 family, polypeptide A6B)
- Ugt1a7c (UDP glucuronosyltransferase 1 family, polypeptide A7C)
- Vegfd (vascular endothelial growth factor D)

Transcription factor: Hnf4a (hepatic nuclear factor 4, alpha)
